Gene set: Ximelagatran
Species: Homo sapiens
Database: Harmonizome dataset HMDB Metabolites of Enzymes
Description: A member of the class of azetidines that is melagatran in which the carboxylic acid group has been converted to the corresponding ethyl ester and in which the amidine group has been converted to the corresponding amidoxime. A prodrug for melagatran, ximelagatran was the first orally available direct thrombin inhibitor to be brought to market as an anticoagulant, but was withdrawn in 2006 following reports of it causing liver damage. (Chemical Entities of Biological Interest Ontology, CHEBI_65172)
Link: http://www.hmdb.ca/metabolites/HMDB15603
Set type: metabolite
Association: protein-metabolite associations by manual literature curation
Measurement: association by literature curation

Genes (1):
- CYP2C9 (cytochrome P450 family 2 subfamily C member 9)
